Organism: Saccharomyces cerevisiae
Source: YeastCyc, ConsensusPathDB

Genes (6):
- DPH1 (2-(3-amino-3-carboxypropyl)histidine synthase)
- DPH2 (2-(3-amino-3-carboxypropyl)histidine synthase)
- DPH5 (diphthine synthase)
- DPH6 (diphthine--ammonia ligase)
- KTI11 (Kti11p)
- RRT2 (diphthamide synthase)

Pathway: diphthamide biosynthesis
